Set: Early Repolarization Associated With Ventricular Fibrillation
Species: Homo sapiens
Database: Harmonizome dataset DisGeNET Gene-Disease Associations
Link: https://www.disgenet.org/browser/0/1/0/C3150852
Set type: disease
Association: gene-disease associations curated from genetic association studies
Measurement: genetic association by data aggregation from genome-wide association and other genetic association studies

Genes (7):
CACNA1C, DPP6, DSP, KCND3, KCNE1, KCNJ8, SCN5A
